vesicle fusion to plasma membrane
Macaca mulatta, Gene Ontology annotations

Fusion of the membrane of a vesicle with the plasma membrane, thereby releasing its contents into the extracellular space.

Identifier: GO:0099500
Parent terms: is a vesicle fusion; is a exocytic process
Child terms with annotated genes: synaptic vesicle fusion to presynaptic active zone membrane (9)
Aspect: biological process
Evidence codes: IEA electronic annotation

Genes annotated directly: involved in, IEA (4):
MYH10, MYH9, NKD2, STX11

Further genes annotated to more specific terms (8):
- SNAP29 (synaptosome associated protein 29)
- STX2 (syntaxin 2)
- SNAP47 (synaptosome associated protein 47)
- PRRT2 (proline rich transmembrane protein 2)
- SNAP25 (synaptosome associated protein 25)
- STX19 (syntaxin 19)
- STX1B (syntaxin 1B)
- SNAP23 (synaptosome associated protein 23)
